GO term: acetyl-CoA catabolic process
Species: Bos taurus
Database: Gene Ontology annotations
Description: The chemical reactions and pathways resulting in the breakdown of acetyl-CoA, a derivative of coenzyme A in which the sulfhydryl group is acetylated.
Identifier: GO:0046356
Synonyms: acetyl-CoA breakdown; acetyl-CoA catabolism; acetyl-CoA degradation
Parent terms: is a acetyl-CoA metabolic process; is a sulfur compound catabolic process; is a purine-containing compound catabolic process; is a nucleoside phosphate catabolic process
Aspect: biological process
Evidence codes: IEA electronic annotation; ISS sequence or structural similarity

Genes annotated directly (3):
- A0AAA9T4D8: involved in, IEA
- ACAT1 (acetyl-CoA acetyltransferase 1): involved in, IEA
- NME1 (non-metastatic cells 1, protein (NM23A) expressed in): involved in, ISS; IEA
